GO term: stretch-activated, monoatomic cation-selective, calcium channel activity
Species: Gallus gallus
Database: Gene Ontology annotations
Description: Enables the transmembrane transfer of a calcium ion by a channel that opens in response to a mechanical stress in the form of stretching.
Identifier: GO:0015275
Parent terms: is a calcium channel activity; is a mechanosensitive monoatomic cation channel activity
Aspect: molecular function
Evidence codes: IEA electronic annotation

Genes annotated directly (1):
- TRPV4 (transient receptor potential cation channel subfamily V member 4): enables, IEA
